Organism: Arabidopsis thaliana
Source: Plant Cistrome DAP-seq (O'Malley et al. 2016) (part 3 of 3)
Assay: DAP-seq on native, methylated leaf genomic DNA
Peaks: 27922
Target rule: peak summit from 1,000 bp upstream to 200 bp downstream of the gene start

Genes with a peak near their start, continued:
AT4G10800, CSLD6, AT3G62010, RHD4, HCF153, LAS1, AT5G35300, AT1G52050, AT2G31100, CRF6, AT2G28690, AT1G02670, BZIP9, PSAE-1, TOE2, AT4G00300, AT5G16030, AT5G66816, AT3G42800, AT1G26380, ARF9, MIR169l, AT2G04280, PUM10, AT1G64618,
AT3G10990, bHLH38, AT2G31990, AT1G19110, TOPP5, AT5G58620, IAA14, AT3G58510, AT4G28670, AT5G18403, MAP65-5, AT2G38152, AT4G10390, WIP4, AT3G09160, LACS4, LYK2, AT3G25930, AT3G45900, AT3G57990, LCR83, AT1G27530, AT3G42140, IAA9, GBSS1,
AT2G38600, AT2G40240, HSD5, VTC2, GLCAK, AT1G22830, AT5G18650, FKBP12, AT5G21130, AT3G08943, AT1G70750, AT5G55750, DIM1A, AT3G20900, AT3G07195, AT5G03390, HUB2, CPA, AT3G51210, NPY2, CYP707A2, AT1G61050, AT3G23910, IAA16, UBQ8,
AT3G02840, GBF6, AT3G32050, AT4G11750, AT1G78260, HTA13, ADF9, LCR41, AT5G23903, AT2G30100, AT1G14890, PAL4, AT3G20155, AT4G17100, FMO GS-OX1, YAB3, AT1G50340, EDA16, AT2G25320, AT1G21990, GLR2.9, ROC5, BEH3, DGR2, AT4G23350,
MBD13, CYP708A2, AT1G52200, AT1G05790, LUH, AT1G68420, AT3G27510, AT5G52150, GRI, TCP8, AT1G05990, LAC2, AT4G34950, AT2G14870, AT5G24190, BLH2, TAR1, PUM3, AT5G51490, AT4G19920, AT2G13150, AT1G54460, AT5G40410, AT5G10110, AT5G42420,
AT2G17845, AT2G28710, PMAT1, AT5G49680, AT3G48410, AT5G48490, MED32, AT2G21120, AT5G36080, ATB' BETA, SRF8, AT1G67148, RHB1A, AT3G56770, AT1G30820, AT1G14710, AT4G02660, HTH, AT4G25920, OASA1, AT4G18070, AT2G46787, ACA9, UVI4, AT5G22990,
EHD2, AT2G16360, PDF1A, PGL4, SLAH1, ACD11, NRPA2, AT3G44080, AT2G05294, AGL42, AT4G32620, ACR4, AT2G38630, AT3G22100, CYCJ18, AT4G23590, AT5G51910, AT3G47965, AT4G23432, AT2G44250, MGT5, AT2G35090, AT5G65166, BPM2, AT1G14190,
AT1G57700, JAZ6, AT1G72140, UGT71D1, AGL54, AGO1, AT2G04495, AT5G19730, AT1G56630, KAT5, ABAP1, PS2, MYB65, AT2G32600, AT1G23000, BRD4, AT3G59070, ECIP1, RBP47C, RBE, PGGT-I, RBL2, AT1G23340, CYP94B1, CPK27,
AT4G16610, LAX2, AT4G39360, AT5G48050, FDM3, OHP2, AT1G78420, AT1G59690, ABCG10, AT3G26800, SULTR3;1, ORP4B, AT1G64610, AT5G54145, TOPP3, CPK21, AT3G10330, AT5G46870, AT5G41180, AT3G24180, AT1G34046, AT3G53830, AT3G26770, AT1G09160, EMB976,
RR21, ATSAC1, AT5G63130, AT2G38410, AT3G22350, AT1G72200, PDF1.2c, AT1G77280, AGL78, AT1G18290, AT4G00872, AT2G35840, AT5G23680, AT4G15610, AT1G47470, AT1G20691, LEW3, MEE15, SHB, AT5G53590, AT2G37035, CXIP4, J11, PIL5, AT2G24480,
AT5G66390, LigB, AT3G44060, GDH3, GSTU22, CLE12, AT4G10160, ATL9, AT3G27210, ARI2, PP2C74, AT3G49000, AT5G15700, PUB45, AT5G35945, AT1G75717, AT2G43871, GGP1, LCR73, AT4G02715, AT5G35375, AT1G44478, AT3G51135, DUF6, AT1G42120,
NIR1, AT1G08210, AT2G28570, COBL10, AT1G04990, MIR393b, LON2, AT1G23590, AT1G07920, AT2G24360, AT4G33640, VSR5, AT4G37530, DEG14, AT2G34670, AT5G51260, NLP7, LSP1, AT4G00755, AT1G27040, AT1G80970, AT2G10930, TMO6, AT2G41830, ECT8,
AT4G40011, RP1, SKP2B, AGT3, AT3G18460, AT2G16575, AT1G54880, PUM25, PROPEP1, PP2CA, AT5G18320, AT1G77580, AT2G31271, EC1.4, AT1G70770, AT3G05980, ECT1, AT1G52325, ITPK1, AT4G34380, AT4G29250, AT3G46390, AT1G77840, MEB2, AT5G36130,
AT2G21188, AT2G26850, AT1G79529, AT3G59180, AT4G21902, AT3G26750, NUDT5, ATMS1, LSMT-L, RBL, PIN5, AT5G52480, NF-YA8, GLYR1, AT1G06148, CPD, AT1G49740, MYB3, AT3G13228, AT2G42470, AT1G34050, AT5G66985, AT5G36300, AT2G39855, FUS6,
LBD23, MIR834, AT4G27280, SOBIR1, AT5G07330, LAC5, ADS4, AT3G20930, SBE2.1, AT3G56780, AT1G63720, AT4G24805, AT1G27710, AT5G59700, AT5G43460, AT1G25520, ATFP8, PEN2, EDA5, AT1G77270, AT1G61760, AT5G12950, XTH1, AT1G71870, CRK25,
AT1G68340, AT2G15340, AT3G05920, emb1507, DEAR3, AT1G55840, UGD1, AT4G28480, RTFL3, AT5G14980, BBX31, AUF2, FUT10, AT3G01950, AT1G75590, LSH5, AT5G17210, UMAMIT34, AT4G08630, HCF164, TOC1, AT5G41900, AT3G05741, MSP2, CYCD3;2,
Cand3, AT5G58020, AT2G21110, ACT9, ABCB9, AT1G76892, AT4G10112, AT2G46493, AT5G40700, AT1G55230, LCR63, AT4G11030, AT3G17265, AT4G18590, UCH2, DEL3, PGM3, CPN60A, ARF1, AT1G62330, AT4G08550, BLH3, LBD8, AT3G27800, CKI1,
XIK, AT4G34780, OPT2, HB25, DAR7, SOG1, KCS17, GRF4, AT5G34828, AT2G23060, AT3G47348, ROPGEF5, AT5G11470, AT1G34470, AT5G10210, AT2G11010, AT5G40140, AT3G47980, LBD38, AT4G17780, NMNAT, AT5G42850, AT4G22650, AT1G43910, AT4G10330,
AT3G02100, 5PTASE13, ETO1, AT1G03260, UBP12, eIFiso4G2, AT3G18600, SGF29a, ENODL12, AT1G72090, MIR396a, AT1G31440, AT5G22140, AT3G20610, AT1G36960, AT1G68670, CHR40, AT3G20150, AT3G23530, AT1G23950, AT1G44130, AT5G35930, AT1G22980, AT5G63280, AT3G29680,
CARA, AT2G19050, PBP1, ATBETAFRUCT4, AT1G60080, NRT2.3, ASG8, CYP82C3, GA20OX4, AT1G33710, XYP1, AT2G43420, AT1G27220, AT5G07960, OSB3, MLP423, AT1G78450, CBL3, AT2G11271, CYP97B3, SP1L5, AT5G59930, ERF1, AT1G35630, AT4G12731,
EIF2 BETA, MLP329, ARF11, RBCS2B, AT1G55260, AT4G04580, SBT4.13, AT5G50410, AT2G39980, LCR8, DGK6, AT5G35530, AT3G49770, AT5G17200, BZO2H3, SCRL6, AT2G44500, MMT, AT3G03570, PLT1, AT4G00651, AT2G21560, AT2G43220, PAP26, MEE12,
CA2, AT3G16670, AT4G17718, AT4G01020, PRA1.B2, ENODL19, AT2G44430, AT5G60260, EXO70F1, AT5G56050, AT1G54610, AT4G34560, UMAMIT4, AT3G23255, UMAMIT45, AT2G04060, AT4G09100, TSK, AT5G61330, AT5G25950, MTK, AT1G49610, AT4G14020, AT4G22390, AT2G05310,
HB-2, AT1G58225, AT5G34930, MIR849, AT1G36990, LBD10, SNRK2.7, OSM34, AT5G42325, HSD6, AT5G03090, AT1G79390, scpl36, DTX35, AT3G16060, ARFD1A, AT2G26860, AT5G51960, SUV2, CRK3, PUB19, AT1G77260, AGP22, 3BETAHSD/D2, AT5G13340,
AT1G58265, CHX27, AT5G54100, MPK17, AT4G29600, AT3G15080, AT1G42430, CPK22, AT1G01250, AT1G41920, AT5G16590, AT4G00940, AT1G62310, AT2G27700, AT3G25716, AT3G26050, AT4G35030, AT1G54700, AT1G47813, AT1G12180, AT1G66690, GHS1, PAB5, ATC2, AT5G14700,
AT5G27490, DOG1, AT3G20850, SUS5, VAMP721, AT5G54660, AT4G28775, MS1, XRI1, TCP10, AT3G22180, MC5, AT2G24960, AT1G71070, AT4G37820, TAG1, AT3G54440, BZIP27, FAO3, CIPK23, PDX2, PHYLLO, AT5G12070, AT5G39890, AT3G10040,
AT2G20390, URO, CNGC17, AT2G32280, CSY2, AT4G08555, AT1G32190, MAP70-4, HCS1, LCR72, AT2G21340, AT2G26440, AT3G06990, RS2Z33, AT1G68810, HEMG2, LFR, AT2G14846, SNF7.2, AT5G45920, AT4G12000, AT5G26617, FIE, GGT2, AT4G11400,
RXF12, AT1G77610, ASHH3, AT2G31730, AT2G21850, LSM8, AT1G56270, LCR23, AT3G43930, ARL1, AT5G22550, BPM6, PKL, AT1G61255, AT5G05030, AT4G33150, AT3G22980, BLH1, GH9B18, GAPC2, ATSYTF, MIR166a, AT3G56310, EB1B, AT5G07710,
AGL91, CYCP4;2, AT1G35830, AT5G18420, AT3G17710, BXL1, MYB68, AT5G39230, KIPK, VTI13, AT5G25030, QWRF2, CRK10, AT5G13890, ALDH2B7, AKINBETA1, TUB4, AT3G49610, AT1G71240, AT1G28190, AT1G68180, SWI1, AT2G30300, WIN1, AT5G54460,
AT4G29030, AT5G05570, CRK40, AT3G60670, AT2G20110, AT5G12350, CCB3, RR18, AT3G27270, AT5G04440, AIM1, RPF1, AT1G45207, CYP89A2, MYB47, AT1G11200, AT1G24310, AT1G19410, AT5G42955, CYP79A2, M10, AT2G28810, AT5G04840, AT3G47200, AT2G43150,
AT3G04545, AT1G76050, AT1G01500, UPL7, AT3G47920, AT4G02340, AT1G67000, AT5G55893, CYP71B11, AT1G18871, AT2G17010, AT1G47900, AT5G22875, PUX4, POLA3, EFS, AT3G52630, AT5G13350, PG2, ELI3-2, AT4G24973, AT5G06040, AT3G11300, AT3G54930, ORP3C,
IQD19, RPS5A, AT5G49215, AT5G67490, AT4G24290, AT5G50890, AT3G25970, AT2G26230, AT4G13030, AT1G28395, AT1G68390, AT3G07270, BGL2, AT1G71691, AT5G47430, PIRL9, AT5G53070, SDR4, SR1, AT4G09520, AT3G44100, AGP7, AT2G47350, GATL3, AT1G55690,
AT1G26680, eEF-1Bb1, AT1G11110, AT1G08170, AT5G04960, AT5G65910, CHR4, AT5G63990, AT3G48205, AT3G23930, AT5G51930, UBP3, SNL5, OCT2, AT2G27140, AT5G56670, AT5G61370, AGP5, AT3G24040, SLP2, AT5G55855, ICK5, AT1G04490, AT4G00890, MAP2A,
LEC2, AT1G50050, AT1G20430, AT3G25270, AT1G72080, AT1G10790, HAC2, KCS5, NTRA, AT2G41160, AT4G13070, PRMT4A, SPR1, AT1G44160, AT4G00985, AT5G27220, AT1G74350, AT2G20420, MAN1, VPS34, AT2G33760, GRH1, AT2G40008, AT5G64343, AT5G35560,
ATM2, PUM9, OLEO4, AT5G53140, KNAT3, AT4G13100, NAC070, AT5G25940, AT1G29790, AT3G04210, AT4G16150, AT3G25210, AGL72, CEP1, EC1.3, AT4G14980, AT2G18630, AT2G25270, AT5G61390, RAN1, MES10, AT5G55860, AT1G36030, AT3G05470, CES,
VLN4, CHX26, AT3G18362, PKP-ALPHA, AT5G60090, AT4G26380, AT5G23460, AT5G53960, AT1G67210, AT5G24210, UNE9, AT1G43040, AT1G30760, AT5G39570, AT4G26483, AT3G54450, RRP41, Cand7, AT3G43410, AT4G00070, AT1G57550, AT1G80500, HOL2, AT5G03700, AT2G01800,
NET3A, PAB3, DAYSLEEPER, AT3G31068, PDIL1-4, AT2G39210, AT5G11080, AT3G30380, LAC8, AT4G11570, TRFL1, AT1G16500, AT3G24740, AT3G17740, RGP1, RWP1, AT2G14810, AT2G15440, AT3G45252, AT5G01365, AT3G21000, AT5G38290, RALFL31, AT2G21180, AT4G39955,
WRKY74, CNGC1, DGL, RPP27, AT5G28824, VAMP725, AT5G38310, AT2G44290, GATA19, AT2G30960, AT5G06670, AT2G17600, AT3G60800, AT2G22155, MTHFR2, AT1G64800, ARA-2, UMAMIT19, AT2G25450, AT5G45120, NTMC2T6.1, AT5G45790, AT1G06060, AT1G56380, AT2G28140,
AT5G09510, AT5G38100, GAUT15, PMSR3, SS3, CIPK22, AT5G14230, CESA1, AT1G08910, AT1G51090, AT4G10955, EPS1, AT2G33280, AT1G75370, AT4G00980, GPAT3, AT2G30150, CYP78A9, AT1G45332, PROPEP4, HB18, WAVE5, AT4G04880, AT5G23535, MIOX1,
AT1G24485, LTP3, TTA1, AT2G40260, TGA7, BUD2, ERF11, DABB1, AT2G16005, AT2G23520, AT2G28040, AT3G51640, MEK1, AT5G44860, AT5G50012, AT5G08360, AT1G65000, OFP5, BGLU31, AT4G37220, AT1G56145, SDH8, AUG6, AT5G18160, ACBP5,
GRV2, ALY4, AT5G15070, AT3G59730, PCK1, NBR1, AT2G01510, KCS10, AT5G24390, AT4G13580, AT1G23040, AT3G62735, AT3G46570, OZF2, AT1G53265, AT5G52140, AT3G26000, AT3G60680, CYP76C3, AT2G16245, AT4G15770, AT5G47480, AT3G45710, AT5G43695, UBP4,
AT5G50130, AT5G66150, SNF7.1, AT1G63105, AT1G02710, AT1G65990, AT1G61640, AT1G78210, ZFN2, AT1G59710, AT1G53025, AT1G10020, AT3G29310, ADF3, AT5G27710, GolS1, AT5G26810, AT1G04910, CLE17, AT3G21690, NF-YA7, AT1G62950, AT3G51110, TSL, HSP60,
AT2G45315, AT2G14045, AT3G58580, AT4G18690, SCRL14, AT1G19710, SPH1, MYB113, AT1G78310, AT5G56452, AT1G22065, AT1G64120, AT5G56390, ROPGEF10, AT5G63260, YUC5, AT3G07950, AT1G48670, AT4G10860, AT2G45120, AVP1, AT3G17850, PLP6, PIRL8, AT1G75090,
AT2G01820, CBL9, AT2G27130, AT1G29530, AT3G62988, AMT1;4, MKK2, AT5G10620, AT3G14920, AT1G65510, AT5G65660, CSD3, NF-YB8, MGT9, PDLP2, GH9B1, BBX8, AT2G29810, AT4G16770, AT5G17233, AT1G69828, ATML1, AT3G30778, AT3G60238, AT3G47170,
AT59, PMT1, AT5G36240, FaTA, DOF2, AT1G73570, SCL8, QWRF6, DRM2, AT2G30810, ORP4A, AT3G55580, AT1G07750, AT3G48490, GBF1, AT5G59230, PERK13, UXS1, AT5G23590, AT2G43670, AT5G04386, APRR2, AT1G67330, AT1G77660, AT2G26730,
UBC4, PARVUS, AT1G61353, PHOS34, SEC61 BETA, AT2G21840, AT2G39240, AT3G01960, AT5G42250, AT5G52720, CRR28, AT5G12120, AT5G11930, AT1G76510, AT1G48770, MIR414, ABCF4, YAB2, AT5G01215, BLH6, HB34, JAZ1, MYB40, TOPP9, AT1G28400,
RABG3d, AT1G68770, AT5G01075, NANA, UBC8, DGL1, AGP14, AT4G00305, AT2G36580, AT3G11350, PPD6, PIP2;8, GSTU19, scpl22, sks16, CID13, AT1G12100, AT5G61590, MUB5, AT5G40790, CASP1, AT3G18360, ECHIA, AT1G73210, 5PTASE11,
AT5G24180, bZIP6, ABCB27, AT3G27416, GER1, AT3G53810, AT3G10900, iqd9, AT1G62060, LBD1, AT3G07510, AT1G17410, GLR2.4, AT2G38010, RBOHA, AT3G18060, AT2G01810, AT1G12850, AT3G52700, AT5G04320, AT3G62080, AGP4, CRK23, FRI, AT1G73130,
AOX2, AT2G40800, AT2G15580, AT1G29951, AT5G46840, AT1G02305, CYP71A23, AT4G29890, AT5G32619, AT2G44370, RIK, AT5G41280, AT4G25250, AT5G63200, MYB87, AT4G24060, AT5G47635, AT5G17080, AT3G61660, EMB2813, PIRL7, AT5G54215, PDE329, GLIP3, ACT7,
AT3G45800, AT1G52190, AT5G20858, SK19, CAT2, AT1G31175, AT2G38180, AT2G16460, AT2G36290, AT5G61290, BETA-OHASE 1, AT2G16190, AT1G60420, AT5G02220, VHA-A1, AT4G10200, MEF29, AT2G16530, CYP96A10, GUS2, AT5G41650, AT3G15115, AT2G40120, AT5G03230, IGMT1,
AT4G16024, YY1, AT2G24400, AT1G23149, ASP5, AT1G29880, CRP4, AT5G35995, HA9, AT1G63430, LBD27, AT5G47740, NEK1, AAP1, AT2G06000, AUL1, CID12, AT5G38380, AT4G08400, AT5G20030, AT5G48175, AT1G73380, CHX9, AT3G42870, ANL2,
AT2G47485, AT3G45525, AT4G12280, AT4G28350, AT2G39518, AT1G13930, CDC48, CEL5, AT1G80450, UGT72E2, DREB2A, AT1G66855, PAO2, AT5G46295, AT4G10265, AT1G57660, SOS2, AT5G18610, AT3G04180, YLMG1-1, AT1G70220, AT4G16230, UMAMIT25, AT1G49900, AT1G62790,
bZIP68, AT1G64142, COPT2, RGE1, AT2G20595, SQS1, AT2G41930, AT5G54620, AT3G29140, AT3G21310, AN3, AT1G67300, CESA10, AT3G06620, AT2G14285, AT3G57480, CYP71B12, AT5G14790, AT3G15810, VLN3, AT1G70581, AT1G76520, RLP44, MIR405b, AT5G45430,
GLR2.6, WRKY12, AT2G16505, AT5G59940, AT5G55560, TXR1, AT5G42690, AT5G18490, HVA22C, AT4G37280, SAB, DMR6, AT4G23760, ZIP11, VPS46.1, AT5G56020, XTH16, PTR4, AT3G23180, AT5G53770, AT1G22330, AT5G21030, GH9B7, GALS2, CYP702A1,
AT5G50230, AT5G57410, UBC22, AT3G52640, MIR167a, CKX4, CYCB1;5, AT5G26290, AT5G13360, AT2G22520, RPL18, AT5G46080, AT3G01880, RCI2B, AT1G22420, AT5G35160, AT1G55830, ISU2, AT5G28500, iqd21, AT2G19710, AT2G20280, AT5G45230, PIP5K2, AT5G05120,
CYP81D1, AT1G21560, TAC1, AT5G06800, TAT3, CPK15, AT3G28690, AT3G25590, MRPL11, AT3G48180, GSTF10, LCR3, AT3G50900, TPS9, ATATH8, AT2G31930, AT2G19420, AT5G05280, pBRP2, PP2-A13, AT4G15053, AT1G75730, emb2170, AT5G43620, CYP78A7,
NTMC2T4, AT1G24440, NF-YC5, SCPL11, AGL97, AT5G40310, XLG3, DPB2, AT4G14350, MEA, AT1G62886, IIL1, AT2G38870, PEP7, AT1G10120, AT4G31740, HR2, HCF101, AT4G04077, AT4G16500, BIP1, AT1G13390, CYP705A1, AT5G29624, AT1G59675,
CAM1, AT2G24617, AT3G63090, MLO1, AT5G54630, AT3G05810, TPS4, BRXL4, AT1G21930, AT4G15470, AT5G01230, TIFY8, VIP5, AT4G20790, AT3G51150, GH9A1, AT2G18360, AT5G45095, AT3G28770, CLE22, AT2G38710, MAP65-1, AT4G32760, AT5G37040, AT5G03850,
PA200, NHX3, AT2G20619, AT3G29690, AT3G29050, AT3G23870, EDA39, CRK13, ABCG32, UCH3, CYP76C1, APO4, AT1G60460, AT2G19120, FBL17, AT5G67610, AT5G16120, AT5G38500, PUM18, AT5G06685, AT3G25280, TPR1, BGLU4, AT4G11810, AT3G18250,
RALFL34, MIR835, BIP3, AT5G54200, LOX2, AT2G43870, EDA18, AT1G17345, AT3G47020, SPL2, AT1G75600, APC3, AT1G22160, AT2G04620, AT3G56270, AT4G13550, ZFHD1, BPC3, AT3G17155, AT4G32370, HB33, AT1G47740, AT1G11210, BRI1, AT1G70790,
NSH3, AT5G50040, MUR1, AT5G58520, AT1G50740, AT5G09210, AT5G53380, PREP2, CSLA11, MYB3R-5, IQD18, AFP1, MYB116, AMT1;2, AT3G17480, AT5G38210, AT1G54575, AT3G50780, RBP45A, FER, AT5G02570, CDC20.3, AT5G24830, AT3G61723, AT5G06490,
NRT1.8, AT3G05746, AT1G77090, AT2G34100, AT1G10780, AT2G40110, TRM19, RLP46, AT2G13542, EC1.1, ATK1, CW14, MYB96, LIG6, AT3G26440, AT2G16030, AT5G56040, PDIL1-6, BGLU27, AT5G51740, AT1G02960, AT3G27400, AT5G11780, AT3G54880, AT2G17150,
PPa4, AT1G51840, AT5G06770, PP2A-1, AT4G10320, AT5G58540, PRP4, AT5G53710, AT3G45443, AT5G23910, MIF1, AT3G53940, FIO1, AT3G57470, DML3, PIP1;5, AT2G39560, AT4G33700, AT4G11020, AT4G10603, PLIM2c, AT5G11000, MAPKKK19, AT3G24255, HSFC1,
GAUT14, BETA-OHASE 2, HEC1, AT5G53010, AT5G19729, BG1, AT2G22940, AT3G51130, AT4G14104, AT3G22810, AtMYB103, WDL1, AT5G25270, AT1G27120, AT1G79970, UMAMIT3, AT5G53610, AT1G63850, AT2G04230, AT3G20350, FUT8, AT5G10580, AT4G33660, AT3G62630, AT5G39220,
VHA-A3, AT1G35610, AT1G29010, AT5G17580, AT1G11660, XERICO, YLMG1-2, TPS21, AT3G21360, AT2G02490, AT4G20100, AT5G37790, MAD2, AT5G34780, LCR27, BSK3, EMF2, GTR2, MDHAR, AT3G22022, AT2G31140, RGF7, AT1G14930, AT1G55160, CLS,
ABC4, EMB1135, AT2G39960, AT3G55420, AT1G14470, AT3G04990, ATG8E, HRS1, CRCK3, EC1.2, OFP14, UBC9, F3H, IPK2a, AT5G22700, CASP, SULTR3;4, AT4G28930, FLA7, HVA22B, AT1G66250, AFP3, AT5G13250, AT5G27770, AT2G23020,
AT2G43340, AT4G31450, AT1G63300, ATPMEPCRC, PPR596, ASL15, AT4G02310, AT4G12840, AT3G52030, AT5G38810, AT1G03270, AT4G11175, AT5G37290, AT5G25550, EMB1674, RGXT3, XTH11, AT3G16120, AT3G11490, AT1G72010, AT1G53080, AT5G54400, NAC069, 3BETAHSD/D1, VIN3,
CHIL, MOT1, AT3G47610, AT2G01240, EDL2, AT1G32260, WRKY64, LCR86, SYN2, PGM2, SAG20, DWF4, AT3G11100, AT5G63150, BGLU45, NAS1, AT1G76170, AT1G51250, ERF71, AT5G04830, ATM, AT5G47510, MCM5, SDH2-3, UPL4,
AT1G32930, AT5G23750, HIPP22, AT3G26610, NF-YB10, AT1G21440, AT5G64572, AT5G60680, AT1G66450, MURE, AT3G56600, REV1, HYD1, CAT1, AT3G47342, CAM5, WRKY47, DAW1, AT2G34355, AT5G11940, IRE1A, RTNLB13, CRCK2, AT3G05950, AT3G30580,
AT5G27510, MIR163, AT2G36210, AT1G60010, AT4G16550, AT4G10290, AT3G07070, RWA2, AGO7, KICP-02, AT3G45540, HVA22F, AT1G16515, AT1G60525, CYP715A1, AT5G22080, AT3G06142, MPK20, AT1G23390, AT3G19035, AT3G02250, CYP710A3, AT1G78520, ETC1, AT3G61240,
AT2G22160, AT3G02480, AT5G02930, AT5G03330, AT4G03740, AT4G04745, AT4G00750, AT2G44820, AGD2, AT3G01015, AT5G38350, AT2G37840, AT5G55960, ACR3, PDIL1-3, ASA1, PAF1, AT5G37250, AT5G02370, AT5G42895, AT1G52360, AT2G37190, UGT71C5, AT2G36470, AT5G35735,
MIR167c, AT3G60110, AT5G65533, AT3G28780, AT2G44090, AT4G36970, TOPP7, UMAMIT41, AT4G19930, AT4G10720, AT2G16980, AT3G16851, AT1G51030, AT1G78230, AT1G31920, AHL20, AT1G49330, AT3G50210, AT5G44520, AT1G35150, AT1G12530, AT1G15010, TPR7, AT5G26960, AT2G03200,
ACBP4, OST1, CYP86C1, AT1G43667, UBC13, AT2G34655, BGLU7, AT5G12400, AT3G25577, AT1G22630, BAS1, AT3G47910, BGLU25, AT3G22230, AT2G14710, RWA4, YUC6, AT3G45275, AT5G60710, TRFL4, AT1G19190, AT1G69190, MNS3, PHT1;5, AT4G18670,
NST1, AT4G08240, AT5G40270, HSP1, NUDT17, AT2G20100, AGP2, AT4G13050, VAR1, MIR846, AT3G15380, SKU5, ING1, STY1, SDG14, GDH2, AT5G59020, HB-12, SPS2F, PRR1, AT5G63740, AT3G24790, RBL13, KLCR2, AT5G66910,
AT5G51680, VIIIA, AT5G22040, AT3G27999, SCL14, AT3G05165, AT5G22791, AT3G01705, AT1G68620, AT3G17800, AT1G47915, RPA70D, AT1G24300, RTFL5, AT3G07000, AT3G27640, AT1G52420, AT5G10020, AT3G16310, AT3G45210, AT2G34315, RLP2, emb2739, DXPS1, ALMT12,
AT5G46810, PP2-B14, AT5G15080, AT3G27240, AT5G41401, AT5G11220, AT5G40155, AT5G60548, AT5G55290, AT3G46920, SUC5, AT5G66650, RAP2.4, FLA5, COBL5, AT5G24070, AT2G21930, AT4G15165, RPT2b, GRF13, AT4G13840, AT1G52860, AT5G67460, EXO70D2, DA1,
AT1G35170, CRK37, JKD, GTR1, SFH3, AT5G24050, AT3G29010, AT1G72700, AT5G27930, CAM3, DAG1, AT1G50410, SOS5, ABCG25, ATSIK, HERK2, AT3G61826, AT3G11530, GK-1, AT3G07080, AT2G36560, ARO4, SEC1B, AT3G03040, AT2G10931,
AT3G16432, AT4G00005, SLAH3, ACAT2, AT4G29035, AT4G35510, SK12, AT4G26055, AT3G01324, AT1G01570, AT5G45310, AT5G55507, TLP18.3, AT1G67620, AT1G33055, MYB33, AT2G17410, AT5G64880, GRF11, AT5G35200, AT3G21450, AT4G13190, AT1G66890, AT3G56891, AT5G49440,
AT3G27835, AT5G58920, AT3G46020, AT3G59710, AT5G66440, ARLA1C, MYB22, AT1G23980, MKK7, AT3G15536, MYB86, AT1G71900, AT3G06180, AT5G37530, AT5G13830, AT4G37690, AT4G02160, CAD1, AT5G65040, HON4, AT1G30280, TFIIIA, SHP2, AGL71, PGSIP4,
ATX1, TEJ, GATA14, AT3G16940, AT3G44050, APRL4, AFB3, HWS, GALK, CYP71B14, AT1G35290, FOLB3, RALFL30, AT3G10130, FT1, XTH24, TH7, AT3G55390, AT5G10946, AT3G19070, ABCG2, PSAG, AT3G18410, NAC080, AT1G58410,
AT1G64430, AT2G10537, AT3G51690, AT2G31215, AT5G42330, BGLU18, AT5G02480, NFU2, MYB108, AT2G18140, AOAT2, AT5G43020, AT3G07425, AT2G13665, PIP5K4, GAMMA-H2AX, RCY1, AT5G12910, AT5G04347, AT2G31370, AT3G10980, ZYP1b, AT4G16850, HCC2, CP29,
RD2, AT1G33950, ASPGB1, AT1G22651, EPR1, AFO, AT1G73620, AT3G23270, AT4G03728, AT1G61890, CSLC6, ALMT9, GLP8, PKT3, PME2, AT2G28200, AT1G75388, MIR156a, CK1, GLR1.4, TRA2, CDPK2, APC10, PC1, ATB BETA,
ATP-PRT1, AT4G32750, RFNR2, PFA-DSP5, PXMT1, AT5G25600, GDH1, KCS2, ASD2, AT1G15620, AT1G28007, AT4G01595, AT5G37280, AT1G80180, CYP71A22, AT5G01720, MYB99, AT1G10586, AT3G49050, AT1G62770, AT3G24517, CYP724A1, SLD1, TBL36, SAG13,
AT3G44380, AT3G50590, AT4G39170, AT1G52370, AT4G20220, AT1G79520, BNQ3, FSD1, SPS2, AT1G56720, LP1, AT3G29720, AT1G23450, GPT, AT5G54150, AT4G16650, AT3G13335, CYN, AT3G26920, MIR157c, PLL3, AT1G32090, AT5G13600, MMH-1, AT2G24945,
AT1G80470, BSU1, ARFB1B, CAF1b, NF-YB4, AT1G54775, MYB100, ABIL1, AT3G50560, AT4G18060, CYP705A5, AT5G11600, AT5G24890, CYP81F3, MEE23, AT3G04181, AT1G32385, CRC, AT3G50123, AT5G11660, AT2G02880, WRKY29, SIS3, AT1G75000, PUM13,
AT5G46140, AT3G02510, AT1G34200, AT5G64090, AT1G76910, AT2G23900, AT1G76110, AT1G53345, FIS1B, AGK2, AT2G26200, HSFA1E, ATG18H, MIS12, AT4G17280, AT3G54410, AT5G37520, ARF19, MLO3, AT5G55508, AT1G45010, AT3G60260, CLL1, TTL4, AT4G13690,
KEA2, AT2G27229, DGK3, AT5G42500, AT4G31630, AT2G16960, AT5G10400, AT5G07400, AT5G19485, AL3, AT1G49960, AT5G62560, AT4G39404, AT1G06440, AT2G27830, AT5G61240, AT3G10540, LCR53, MYB2, CYP71B29, AT3G54240, AT5G62370, AT2G36632, AT4G36660, AT3G45673,
AT2G40530, AT2G18680, AT2G29780, MLO4, AT4G29760, AT1G24210, SAHH2, AT3G53930, AT1G67820, AT1G30795, AT4G01890, AT5G44005, AT2G20465, ckl7, AT1G75060, AT3G27990, AT5G59050, AT1G13195, AT5G27280, AT3G47490, AT2G02570, ZIFL2, FAF1, GPX1, AT5G06730,
FAR7, SAY1, AT3G27480, emb1211, AT5G62650, AT5G26670, EBF2, AT5G56220, BUB3.1, AT3G55170, AT1G22610, XTH8, AT2G32295, HMGB3, AT5G64710, BGAL5, AT2G26940, AT5G02890, AT4G30470, AT2G05632, CPK29, AT1G70270, HTA6, AT1G78410, AT4G23670,
HVA22H, AT3G44326, AT2G25500, AT5G50330, AT2G05250, AT1G26796, AT1G76830, AT1G03220, ARFC1, AT1G36240, CHX15, mtLPD2, AT3G49440, AT1G65550, PRB1, AT5G28262, AT5G63070, AT5G63195, AT5G46090, AGP41, AT3G27470, AT4G12780, AT2G33793, AT4G31480, AT4G15056,
AT2G35130, MDAR4, PTR1, VLN5, PKS1, AT5G37980, AT1G74300, AT3G25790, AT2G22070, AT4G01915, MEE34, AT1G02660, TIFY10B, AT3G61827, ZCF61, AT1G68920, PUP3, AT1G77885, AT1G52315, AT5G65290, AT1G11593, PARP1, AT1G53070, UMAMIT13, IBR3,
AT2G35208, AT1G31530, AT2G34810, AT3G59910, AT1G68080, CYP705A24, AT5G35570, AT5G48660, DEG4, AT3G13437, AT4G20880, GDU7, AT1G68490, AT5G07820, AT3G07110, SMT3, DEG7, U12, AT1G33420, RABH1e, PGAZAT, GDU2, AT1G19500, AT1G02990, GONST3,
MIR845a, LSH2, PIP5K1, IQD16, ATS1, MAM1, dNK, AT2G22200, PEX5, AT3G55735, AT3G58560, AT5G38910, AT1G66330, AT4G09420, AT2G32130, GLX2-1, TAP38, ECP63, TTG2, AT1G03700, AT3G45690, AT1G08220, AT4G26660, AT1G27000, FRB1,
SHB1, AT1G61960, AT5G14350, AT3G49030, CYP714A2, AT2G21420, AT1G32030, RR24, DR4, AT3G17400, AT2G36090, AT1G70570, AT5G48740, IQD6, AT1G13990, AT1G25510, ERD7, AT1G43665, AT2G32430, AT4G24600, AT1G49700, APK2B, AT2G44600, AT3G59310, HB-7,
AT2G05060, MLO7, IQD28, LAG13, LCR26, AT5G03050, AT1G29950, AT3G49210, KUP10, AT2G36815, AT1G76270, AT1G53110, CSY5, AT1G02650, AT3G22104, AT3G27050, CYCA3;3, AT5G47160, AT1G53560, FRA1, AT1G04445, AT5G38840, CRLK1, AT5G42591, AT1G43680,
CKS, AT5G20736, AT5G46600, AT1G35516, AT4G31230, AT5G07030, AT3G20180, MIR159b, AT3G50940, DRP3A, ABCG24, AT1G05870, THY-1, AT1G73560, XYL1, PUP11, AT2G22425, AT1G36380, AT2G41920, AT2G24030, AT4G23390, AT3G45950, GPAT8, MSBP1, AT3G19440,
SFC, sks18, AT3G19200, HSD3, AT4G39700, AT5G46320, AT5G13140, AT3G27350, AT5G28610, Phox1, UGT78D1, AT5G20560, CPK23, LRR XI-23, AT3G30840, CYSC1, CYP71A13, AT5G11412, AT5G43403, EMB3123, AT1G67880, AT2G38830, AT1G35510, AT3G48460, GLTP3,
AT1G49790, AT1G14240, AT4G37235, ATE2F2, AT3G60560, AT2G38250, LSH7, SWEET13, AT3G55230, GLT1, AT3G28440, AT2G39360, AT1G52750, RGL1, SUS1, MYB72, AT5G22780, AT5G57070, BGLU43, TAT7, AT1G64290, AT3G55720, AT1G31540, BPA1, HD2B,
MIR416, MLP168, AT5G38440, OPT6, AT1G36350, BIA1, MIR842, ckl12, RPT2, CDC27a, AT1G31050, AT5G64341, AT3G16700, AT1G72570, SBPASE, APX5, AT3G47000, AGL62, AT1G65250, TGA1, AT5G39200, CYP71B31, AT2G01330, AT2G41050, AT1G22067,
AT5G23550, SPX2, AT1G49750, AG, ATMDAR2, AMY1, EBS, TUBG1, PPa5, AT2G02720, AT3G48950, AT1G22410, CAM4, MAPKKK16, HIPP25, AT4G16165, AT3G02290, AT2G27315, AT1G69080, AT4G24200, CMT1, AT2G25560, AT3G58193, AT5G43401, AT4G32800,
AT1G14390, AT4G24630, IDL1, AT2G05518, AT1G70960, AT5G60964, AT2G11200, AT5G41830, AT1G31110, GDAP1, AT5G59360, AT2G34150, SCRL5, AT1G73740, AT4G18930, AT1G10190, AT5G49210, HMA3, AT1G07050, AT3G25680, CSN5B, CLPP4, LIG1, KUF1, AT1G75550,
AT4G20200, ATGA2OX3, ADT5, AT4G23840, AT1G32580, VIT1, AT1G79170, AT5G62510, AT1G61100, AT2G20620, AT5G43450, AT4G36820, AT2G39975, MAPKKK20, AT1G11370, CYP71B25, SHH1, SDHAF2, AT1G17744, AT1G57580, AT5G10150, AT5G62240, AT4G08960, AT4G27840, NSL1,
AT1G54520, CYP82C2, AT1G16630, CARB, MSI3, AT1G03280, AT5G03620, AT1G21395, AT4G31420, AT5G43210, GTA2, AT4G13720, AT5G49370, AT4G04957, AT4G10970, TRM20, AT5G06180, BSL1, TIM23-3, ZIGA4, GDI2, AT4G02840, AT5G04860, AT1G28020, AT4G15765,
AT3G27590, AT2G28450, CNX7, RCAR1, PAP11, AT3G15700, AT2G33620, AT5G07950, AT5G57610, RIP3, AT1G59800, AUD1, AT4G12770, AT5G63230, AT5G52930, SECE1, ABI5, DTX1, AT1G61230, AT2G36295, AT5G16360, HAI3, AT3G19360, AT2G21570, SCRL8,
AT5G28740, ALS3, POLD4, AT1G72760, AT5G25170, ZIP9, CYCD6;1, AT1G04320, AT4G23080, AT4G30910, AT1G61105, NRPB4, AT3G13227, MUM2, AT3G47110, AT1G51900, AT3G21940, TGA4, AT3G16330, AT2G03010, AT5G53830, AT5G03590, TBL16, BRS1, AT1G19170,
AT5G66780, AT3G18330, MEE59, MAKR1, AT5G41120, AT3G23060, AT2G24240, AT1G31720, APE2, PAO3, EIL3, RPSAb, AT1G27250, AT5G25990, AT3G05300, VAB2, CIL, AT1G10747, AT5G16520, MIR172e, SDH2-2, AT4G23870, MMP, UXS5, AT4G07786,
AT1G61320, AT1G29160, cdc2cAt, DOT1, AT5G37474, AT4G01180, MYB63, AT5G55505, AT1G09400, FAD2, AT5G49250, AT5G49530, G18F, AT5G05400, AT3G63400, MTPA1, TRN2, AT4G14820, AT2G20605, AT3G44780, AT3G03730, AT1G26790, AT4G00880, AT1G43770, EDA4,
CRK, NPU, ALIS1, AT4G16155, AT1G59865, ABO3, PAP1, AT5G25860, AT3G53402, ACD2, AT4G08267, SSP4, AT3G12510, SUR1, AT5G51010, AT3G11880, AT1G80831, bZIP23, DDI1, ERD2B, bZIP4, AT3G50620, AT1G65010, AT1G70030, AT1G62410,
AT5G22390, AT5G63270, AT3G14172, AT4G17720, AT5G45780, AT1G68780, GME, RCF3, PRA1.H, AT3G55550, POR, AT1G16905, AT3G12910, GATA27, MAP65-9, CLPB2, AT4G16460, RPL12-B, AT3G10910, AT2G21300, AGT2, AT1G30020, INVH, AT2G36500, AT5G53420,
AT1G23500, AT2G12905, AT3G44370, KRP6, PSY, AT1G76954, AT2G32905, AT1G64385, NF-YA10, AT4G14300, AT1G23050, MBF1B, AT5G23160, AT4G39345, AT1G68350, CYC1BAT, AT4G14920, GATL10, AT5G43870, GPAT7, AT3G46850, AT1G65180, AT1G54680, GRF8, AT1G17665,
AT2G35820, AAE7, MUB6, AT1G72240, HMGB2, AT3G57280, AT4G18596, AT4G10845, AT3G43590, ESK1, PUM23, AT2G35880, AT5G04170, AT3G29033, AT1G62305, AT1G12030, AT4G13575, DOF4.5, ABCC4, CAS1, AT2G46690, AT3G10815, LCR67, AT3G51440, AT2G24470,
AT4G10450, FER4, FRS10, AGL26, AT3G28610, DOF2.4, AT2G34480, AT4G17020, AT4G26375, AT3G46901, AT5G55660, AT3G10030, WAVH2, AT5G64980, PEPR2, AT1G30710, AT1G17660, AT1G32530, AT3G06130, OFP2, AT5G05060, AT1G71950, ANX2, E12A11, ERF38,
AT3G13226, LCR22, AT3G18230, AT5G24790, AT4G00905, AGL95, VGDH1, AT5G52815, AT2G18600, AT2G43440, AT5G64505, TRFL9, PRAF1, MAN7, AT3G44120, BGLU1, AT3G04900, HSFB3, AT5G43822, NDR1, AT5G16230, NPGR2, BST1, AT2G31050, AT5G50361,
IAA20, AT5G16340, SLY1, AT5G62780, LYK3, ATHXK4, CERK1, AT1G07615, AT1G28700, AT2G43850, AT3G16900, AT5G44345, AT1G25390, AT2G16405, AT3G43580, AT4G14720, DML2, HY2, RBOH F, PPDK, AT3G07190, AT5G42232, AT5G05840, NF-YA4, AT4G31170,
AT1G28180, AT1G36940, DAR4, SPL11, AT5G01440, FUM2, AT5G54560, AT3G20030, AT5G09890, CYP79B2, AT3G08530, AT5G24000, mtHsc70-1, AT1G64910, SRO4, CHX18, AT4G23090, PERK1, AT2G28730, UMAMIT21, FACT, AT3G58760, AT2G30310, AT2G37540, MUB1,
RALFL14, AT2G33640, LAC12, AT1G26795, HIPP20, NDPK3, AT2G04810, AT1G76820, AT3G44935, AT1G76878, ATS2, LOL1, SCRL10, ROPGEF1, AT1G12190, ZFP6, LUP1, AT1G02816, AT2G39851, AT5G05240, NIP4;2, AT5G35605, AT5G12880, AT1G61920, AT5G52901,
AT1G21550, UGT73B2, AT1G78560, CYCP3;2, AT2G38823, AT1G48280, AT2G40995, AT4G16200, COV1, ICE1, AT5G16170, AT4G12650, AT1G27020, AT1G16510, SK14, AT2G35859, AT4G10190, ADT4, AT3G27870, AT5G53144, TOC64-III, ATG18G, AT2G25625, AT2G14270, MEE13,
AT4G17590, AT1G17010, GH9B8, AT4G28405, AT2G42270, TRM17, AT1G78150, AT2G19582, AT3G20920, PRF5, LUL1, AT5G17847, AT1G10280, AT1G32250, sks15, AT3G16530, NIK2, AT1G53210, AT5G43520, AT4G26485, AT5G56430, RAP2.10, AT5G64650, PDK, PAR2,
PAP19, NAPRT1, MBD6, LAG1, AT2G05320, AT1G75620, AT1G53710, c-NAD-MDH2, AT1G73120, LUL4, AT2G36325, AT5G11610, VPS2.3, SCP2, MIR403, SCAMP4, AT4G02170, AT5G44375, AT2G04063, MLP165, AT5G63120, AT1G43005, AT3G14320, AT2G45100, TOPP1,
AT2G44140, AT1G30290, AT4G32295, AT4G26255, AT5G25960, AT2G17740, AT4G28340, ATCSLB05, DVL21, SCO3, AT5G44990, AT1G55045, AT1G33925, AT1G59725, ABCC11, AT1G03730, AT2G25482, AT3G58730, AT5G52610, AT2G44510, AT5G59770, AT1G04340, AT5G28560, AT3G29340, AT2G36571,
AT5G54220, LBD15, CHX23, AT1G55550, AT5G40348, AT5G01320, AT4G09070, ROC7, AT5G40470, AT5G35580, PSD, AT5G16920, SKS2, AT5G13500, GATA13, ECA2, BGLU40, AT1G50450, GSTU9, CLE3, AT3G22910, AT3G14960, AT1G26940, AT1G55660, AT3G45200,
AT1G63480, AT1G79060, RALFL32, AT2G35155, AT5G35610, AT5G48970, AT3G11890, PUB13, SUT4, AT4G14385, AT5G55220, AT3G24120, AT1G72540, AT2G22955, AT4G12540, AT3G25597, UPL2, AT3G01230, AT1G08180, BAT5, AT2G40070, AT3G28270, AT3G45460, SOL1, AT5G09620,
AT3G48020, AT1G28310, AT1G64355, AT1G80230, AT4G17483, AT4G15970, CPK4, TRH1, AT5G10660, AT1G64530, AT3G57890, AT1G31370, XTH14, AT4G30662, AT1G62840, AT4G39470, AT5G49900, AT5G52770, AT3G01331, AT1G74150, AT2G26690, AT5G45350, RK3, SWEET6, CYCA1;1,
AT1G74770, AT4G18940, AT3G62040, AT1G23660, AT1G75970, RD21B, AT1G56300, AT4G00124, SPA2, LINC4, AT3G25610, AT5G61660, AT5G51880, AT1G28100, ESD4, AT2G38090, CKL13, RABB1a, AT1G30860, AT5G26730, EMB1030, AT2G31040, AT4G09630, HDG8, AT4G08570,
AT2G35250, AT1G23037, AT3G24240, AT4G30150, AT3G04600, PP2-A7, FCA, AGL17, AT2G17305, AT3G04840, LPP4, ABCB16, AT1G33810, AT2G14440, AT5G55055, AT1G12600, AT4G28397, AT4G18450, CYP71A25, AT5G39000, AT3G05150, AT5G37000, APC11, AT2G31490, AT1G02030,
AT1G52155, ACR5, AT5G11240, FVE, AT2G15740, AT2G18940, ATCRT1, AT2G19390, AT2G30120, AT5G65240, AT1G17147, LARP1b, EXO70H3, AT3G12830, AT1G51035, AT4G22517, PNC2, AT3G10890, CCC1, AT3G23770, AT3G14480, AT1G57540, AT1G10820, bZIP58, AT3G01185,
AT4G09860, PUMP1, AT5G26090, AK-HSDH II, AGO10, AT3G53550, AT5G15320, emb1441, AT3G27570, RER1B, AT3G06410, SDP6, AT2G20080, AT5G60760, AT5G51520, PUP4, AT1G77520, AT3G11780, EXPB6, AT4G36850, RANGAP2, AT1G68552, AT1G49010, AT2G04305, AT1G53290,
AT2G17705, AT5G15190, AT2G28080, AT3G44170, MSL6, AT1G27670, AT5G08200, AT1G16858, AGP30, AT5G02360, GMII, LTP12, AMY3, AT5G48655, PFN2, ASG1, GF14 PHI, AT1G30190, AT1G56420, TOM6, AT3G04850, AT4G26288, IMPA-5, AT5G50350, NRT1.6,
AT3G17225, AT4G18570, ORP1B, AT1G60370, CLPR4, MS2, AT5G08010, AT1G76660, AT2G43860, AT5G18600, AT1G69550, AT5G32470, HKL1, STY46, CBP60G, AT2G22802, AT1G72460, MPK9, PLDGAMMA1, AT1G54720, GNL2, MIR166d, MIR159c, CLA1, AT2G30670,
ARA4, AT5G61340, AT1G10455, AT5G03920, CYP708A1, ABF2, AT5G05450, DRB3, AT3G45990, AT5G16453, EXT13, AT3G16555, AT3G23950, ELP1, AT1G69252, EXPB4, AT5G24580, AT4G29650, G6PD5, AT2G46250, AT5G44820, ABI4, AT2G05812, SPA1, APRR6,
UBP2, CDPK1, AT3G60660, AT5G41870, CPK1, EIF4G, AT1G71320, AT1G67780, QS, LON4, JAZ11, AT3G46270, AT5G38790, NRT2.6, AT1G48330, AT2G46550, AT1G56060, ALL1, AT1G51320, AT3G13040, AT5G64590, ARF18, BOP2, AT3G03560, AT1G60610,
QRT3, AT1G27070, AT2G18090, AT1G72510, AT5G39080, AT2G28330, ckl8

Regulon: AtHB23 binding targets
Family: ZFHD
Product: homeobox protein 23
GEO sample: GSM1925737
